Organism: Aspergillus nidulans FGSC A4
Source: Gene Ontology annotations
Aspect: molecular function
Evidence codes: IBA biological aspect of ancestor

Genes annotated directly (1):
- ANIA_03691 (putative AAA family ATPase): enables, IBA

GO term: microtubule severing ATPase activity
Catalysis of the reaction: ATP + H2O = ADP + phosphate. Catalysis of the severing of a microtubule at a specific spot along its length, coupled to the hydrolysis of ATP.
Identifier: GO:0008568
Synonyms: ATP phosphohydrolase (tubulin-dimerizing); microtubule-severing ATPase activity
Parent terms: is a polypeptide conformation or assembly isomerase activity; is a catalytic activity, acting on a protein; is a ATP-dependent activity; is a microtubule destabilizing activity
